Organism: Mus musculus
Source: miEAA, GO Annotations indirect mature

microRNAs (59):
- mmu-miR-1187
- mmu-miR-1198-5p
- mmu-miR-144-3p
- mmu-miR-148a-3p
- mmu-miR-152-3p
- mmu-miR-17-5p
- mmu-miR-18a-5p
- mmu-miR-19a-3p
- mmu-miR-19b-3p
- mmu-miR-205-5p
- mmu-miR-20a-5p
- mmu-miR-214-3p
- mmu-miR-216a-5p
- mmu-miR-217-5p
- mmu-miR-21a-5p
- mmu-miR-23a-5p
- mmu-miR-26a-5p
- mmu-miR-26b-5p
- mmu-miR-301a-3p
- mmu-miR-3074-1-3p
- mmu-miR-329-3p
- mmu-miR-335-3p
- mmu-miR-340-5p
- mmu-miR-344d-3p
- mmu-miR-344e-3p
- mmu-miR-3473a
- mmu-miR-362-3p
- mmu-miR-365-3p
- mmu-miR-369-3p
- mmu-miR-374b-5p
- mmu-miR-410-3p
- mmu-miR-425-5p
- mmu-miR-466a-5p
- mmu-miR-466d-5p
- mmu-miR-466e-5p
- mmu-miR-466f-3p
- mmu-miR-466f-5p
- mmu-miR-466h-5p
- mmu-miR-466i-3p
- mmu-miR-466i-5p
- mmu-miR-466j
- mmu-miR-466k
- mmu-miR-466l-5p
- mmu-miR-466m-5p
- mmu-miR-466p-5p
- mmu-miR-466q
- mmu-miR-467f
- mmu-miR-486a-5p
- mmu-miR-494-3p
- mmu-miR-499-5p
- mmu-miR-511-3p
- mmu-miR-568
- mmu-miR-669a-3-3p
- mmu-miR-669a-3p
- mmu-miR-669f-3p
- mmu-miR-669m-5p
- mmu-miR-669o-3p
- mmu-miR-687
- mmu-miR-696

microRNA set: negative regulation of Fc-gamma receptor signaling pathway involved in phagocytosis (GO:1905450)
